resistance to chemicals: decreased (L-canavanine)
Saccharomyces cerevisiae S288C, Saccharomyces Genome Database phenotype annotations

Parent terms: is a resistance to chemicals: decreased

Genes whose perturbation gives this phenotype (91):
- AIM21 (Aim21p): null, classical genetics, increased canavanine sensitivity possibly a reflection of a partial endocytotic defect PMID:29467252
- ALY1 (Aly1p): overexpression, classical genetics, nitrogen-limiting medium (0.25% NH4) PMID:20739461
- ALY2 (Aly2p): overexpression, classical genetics, nitrogen-limiting medium (0.25% NH4) PMID:20739461
- ARC15 (Arc15p): conditional, classical genetics, permissive temperature (30°C), increased sensitivity to amino acid analogs canavanine, L-azetidine-2-carboxylic acid and thialysine PMID:33082270
- ARL1 (Arf family GTPase ARL1): overexpression, classical genetics PMID:21777356
- ASE1 (Ase1p): null, classical genetics, increased sensitivity to amino acid analogs canavanine, L-azetidine-2-carboxylic acid and thialysine PMID:33082270
- BRO1 (Bro1p): overexpression, classical genetics PMID:21777356
- BTN2 (Btn2p): null, classical genetics PMID:12456008
- CAB5 (putative dephospho-CoA kinase): conditional, classical genetics, permissive temperature (30°C), increased sensitivity to amino acid analogs canavanine, L-azetidine-2-carboxylic acid and thialysine PMID:33082270
- CDC34 (SCF E2 ubiquitin-protein ligase catalytic subunit CDC34): conditional, classical genetics, permissive temperature (30°C), increased sensitivity to amino acid analogs canavanine, L-azetidine-2-carboxylic acid and thialysine PMID:33082270
- CHS5 (Chs5p): null, classical genetics, moderately more sensitive to the arginine analog L-canavanine PMID:33978245
- DAL81 (Dal81p): null, classical genetics PMID:16361226
- DID4 (ESCRT-III subunit protein DID4): conditional, classical genetics PMID:11029042; overexpression, classical genetics PMID:21777356
- DSL1 (Dsl1p): conditional, classical genetics, permissive temperature (30°C), increased sensitivity to amino acid analogs canavanine, L-azetidine-2-carboxylic acid and thialysine PMID:33082270
- ELP2 (Elongator subunit ELP2): null, classical genetics PMID:18260085
- ELP6 (Elongator subunit ELP6): null, classical genetics PMID:18260085
- FAT1 (long-chain fatty acid transporter FAT1): null, classical genetics, YPD PMID:31746669
- GCN4 (amino acid starvation-responsive transcription factor GCN4): null, classical genetics, SD medium (nitrogen base, ammonium sulfate, glucose) PMID:20625780
- GCV3 (glycine decarboxylase subunit H): null, classical genetics PMID:16361226
- HRP1 (Hrp1p): conditional, classical genetics, permissive temperature (30°C), increased sensitivity to amino acid analogs canavanine and L-azetidine-2-carboxylic acid but not thi PMID:33082270; conditional, classical genetics, permissive temperature (30°C), increased sensitivity to amino acid analogs canavanine, L-azetidine-2-carboxylic acid and thialysine PMID:33082270
- HSF1 (stress-responsive transcription factor HSF1): conditional, classical genetics, permissive temperature (30°C), increased sensitivity to amino acid analogs canavanine, L-azetidine-2-carboxylic acid and thialysine PMID:33082270
- HSM3 (Hsm3p): null, classical genetics, elevated temperature (36.5°C) PMID:19446322
- IFA38 (ketoreductase): overexpression, classical genetics PMID:21777356
- IRC25 (Irc25p): null, classical genetics, hypersensitive PMID:17707236; null, classical genetics PMID:18260085; null, classical genetics PMID:18278055
- IVY1 (Ivy1p): overexpression, classical genetics PMID:21777356
- KRE28 (Kre28p): null, classical genetics, increased sensitivity to amino acid analogs canavanine, L-azetidine-2-carboxylic acid and thialysine PMID:33082270
- LDB19 (Ldb19p): null, classical genetics PMID:18976803; null, classical genetics PMID:23264632
- LPD1 (dihydrolipoyl dehydrogenase): null, classical genetics PMID:16361226
- MCD4 (mannose-ethanolamine phosphotransferase MCD4): conditional, classical genetics, permissive temperature (30°C), increased sensitivity to amino acid analogs canavanine and L-azetidine-2-carboxylic acid but not thi PMID:33082270
- MSN2 (stress-responsive transcriptional activator MSN2): overexpression, classical genetics, sensitive to Can, a toxic analogue of arginine PMID:31640922
- NCS2 (Ncs2p): null, classical genetics PMID:18260085
- NCS6 (Ncs6p): null, classical genetics PMID:18260085
- NFI1 (SUMO ligase NFI1): null, classical genetics PMID:19139279
- OTU1 (ubiquitin-specific protease OTU1): null, classical genetics, sensitive to Can, a toxic analogue of arginine PMID:31640922
- PEP12 (SNAP receptor PEP12): overexpression, classical genetics PMID:21777356; null, classical genetics PMID:23264632
- PEP7 (phosphatidylinositol-3-phosphate binding protein): null, classical genetics PMID:23264632
- POC4 (Poc4p): null, classical genetics, hypersensitive PMID:17707236; null, classical genetics PMID:18260085; null, classical genetics PMID:18278055
- POP3 (Pop3p): conditional, classical genetics, permissive temperature (30°C), increased sensitivity to amino acid analogs canavanine and L-azetidine-2-carboxylic acid but not thi PMID:33082270
- PPH3 (phosphoprotein phosphatase PP4 catalytic subunit PPH3): overexpression, classical genetics PMID:21777356
- PRE1 (proteasome core particle subunit beta 4): conditional, classical genetics, permissive temperature (30°C), canavanine sensitive; further exacerbated in a pre1-1 pre2-1 or pre1-1 pre2-1 double mutant PMID:8383129; conditional, homozygous diploid PMID:2001673
- PRE2 (proteasome core particle subunit beta 5): reduction of function, classical genetics, mildly canavanine sensitive; further exacerbated in a pre1-1 pre2-2 double mutant PMID:8383129; reduction of function, classical genetics, decreased resistance to canavanine, a drug that causes protein misfolding PMID:40140419
- PRE3 (proteasome core particle subunit beta 1): reduction of function, classical genetics, decreased resistance to canavanine, a drug that causes protein misfolding; exacerbated in a pre3-S14 PMID:40140419; reduction of function, classical genetics, greatly decreased resistance to canavanine, a drug that causes protein misfolding PMID:40140419
- PRE4 (proteasome core particle subunit beta 7): conditional, classical genetics, permissive temperature (30°C), increased sensitivity to amino acid analogs canavanine, L-azetidine-2-carboxylic acid and thialysine PMID:33082270
- PRE9 (proteasome core particle subunit alpha 3): null, classical genetics, hypersensitive PMID:17707236
- PUP1 (proteasome core particle subunit beta 2): reduction of function, classical genetics, decreased resistance to canavanine, a drug that causes protein misfolding PMID:40140419
- PUP2 (proteasome core particle subunit alpha 5): conditional, classical genetics, permissive temperature (30°C), increased sensitivity to amino acid analogs canavanine, L-azetidine-2-carboxylic acid and thialysine PMID:33082270
- REG1 (protein phosphatase regulator REG1): null, classical genetics PMID:16361226; null, classical genetics PMID:18260085
- RER1 (protein retrieval receptor): null, classical genetics PMID:14988731
- RPN1 (proteasome regulatory particle base subunit RPN1): unspecified, classical genetics PMID:8970163
- RPN10 (proteasome regulatory particle base subunit RPN10): null, classical genetics PMID:15572408
- RPN11 (proteasome regulatory particle lid subunit RPN11): conditional, classical genetics, permissive temperature (25°C) PMID:12370088; null, classical genetics, permissive temperature (25°C) PMID:12370088; conditional, classical genetics, permissive temperature (30°C), increased sensitivity to amino acid analogs canavanine and L-azetidine-2-carboxylic acid but not thi PMID:33082270
- RPN12 (proteasome regulatory particle lid subunit RPN12): conditional, classical genetics PMID:8816993; conditional, classical genetics, permissive temperature (30°C), increased sensitivity to amino acid analogs canavanine, L-azetidine-2-carboxylic acid and thialysine PMID:33082270
- RPN4 (stress-regulated transcription factor RPN4): null, classical genetics PMID:21931558
- RPT1 (proteasome regulatory particle base subunit RPT1): reduction of function, classical genetics PMID:9724628; reduction of function, classical genetics PMID:22493437
- RPT2 (proteasome regulatory particle base subunit RPT2): reduction of function, classical genetics PMID:9724628; reduction of function, classical genetics PMID:18174173; reduction of function, classical genetics, mutated myristoylation site PMID:23102099
- RPT5 (proteasome regulatory particle base subunit RPT5): reduction of function, classical genetics PMID:9724628
- RPT6 (proteasome regulatory particle base subunit RPT6): reduction of function, classical genetics PMID:9724628; reduction of function, classical genetics PMID:22493437; reduction of function, classical genetics PMID:28662109; 1 more
- RSP5 (NEDD4 family E3 ubiquitin-protein ligase): conditional, classical genetics, permissive temperature (30°C), increased sensitivity to toxic amino acid analogue, L-canavanine PMID:14500784
- SIZ1 (SUMO ligase SIZ1): null, classical genetics PMID:19139279
- SLX5 (SUMO-targeted ubiquitin ligase complex subunit SLX5): null, classical genetics PMID:19139279
- SLX8 (SUMO-targeted ubiquitin ligase complex subunit SLX8): null, classical genetics PMID:19139279
- SNA2 (Sna2p): overexpression, classical genetics PMID:21777356
- SRN2 (ESCRT-I subunit protein SRN2): null, classical genetics PMID:16361226
- STP22 (ubiquitin-binding ESCRT-I subunit protein STP22): overexpression, classical genetics PMID:21777356
- TCO89 (Tco89p): null, classical genetics PMID:22118465
- UBA4 (Uba4p): null, classical genetics PMID:18260085
- UBI4 (ubiquitin): null, classical genetics, defective stress response results in 1000-fold reduction in plating efficiency; similar results with PMID:3030556; null, classical genetics, sensitive to stress, including amino acid analogues PMID:40992376
- UBP3 (mRNA-binding ubiquitin-specific protease UBP3): null, classical genetics PMID:16997324; reduction of function, classical genetics PMID:16997324; null, classical genetics, sensitive to Can, a toxic analogue of arginine PMID:31640922
- UBP6 (ubiquitin-specific protease UBP6): null, classical genetics, hypersensitive to Can, a toxic analogue of arginine PMID:31640922
- UMP1 (Ump1p): null, classical genetics, hypersensitive PMID:17707236
- URA6 (bifunctional uridylate/adenylate kinase): conditional, classical genetics, permissive temperature (30°C), increased sensitivity to amino acid analogs canavanine, L-azetidine-2-carboxylic acid and thialysine PMID:33082270
- VAM6 (Vam6p): overexpression, classical genetics PMID:21777356
- VFA1 (Vfa1p): overexpression, classical genetics PMID:21777356
- VPS13 (membrane morphogenesis protein VPS13): null, classical genetics, increased toxicity is suppressed by elesclomol, a copper ionophore and weakly suppressed by overexpr PMID:33668157
- VPS21 (Rab family GTPase VPS21): null, classical genetics PMID:23264632
- VPS25 (ESCRT-II subunit protein VPS25): overexpression, classical genetics PMID:21777356
- VPS27 (ESCRT-0 subunit protein VPS27): null, classical genetics, increased sensitivity to amino acid analogs canavanine, L-azetidine-2-carboxylic acid and thialysine PMID:33082270
- VPS28 (ESCRT-I subunit protein VPS28): overexpression, classical genetics PMID:21777356
- VPS3 (CORVET complex subunit VPS3): overexpression, classical genetics PMID:21777356; null, classical genetics PMID:23264632
- VPS4 (AAA family ATPase VPS4): overexpression, classical genetics PMID:21777356
- VPS45 (Vps45p): null, classical genetics PMID:23264632
- VPS8 (CORVET complex membrane-binding subunit VPS8): null, classical genetics PMID:16361226; null, classical genetics PMID:23264632
- VPS9 (guanine nucleotide exchange factor VPS9): null, classical genetics PMID:23264632
- VSB1 (Vsb1p): null, classical genetics, hypersensitive PMID:32776922; null, classical genetics, fails to support growth on plates containing canavanine PMID:42114997
- VTC1 (Vtc1p): overexpression, classical genetics PMID:21777356
- YBL094C: overexpression, classical genetics PMID:21777356
- YBR071W (uncharacterized protein): overexpression, classical genetics PMID:21777356
- YDR514C (uncharacterized protein): overexpression, classical genetics PMID:21777356
- YDR541C (carbonyl reductase (NADPH-dependent)): overexpression, classical genetics PMID:21777356
- YIL089W (uncharacterized protein): overexpression, classical genetics PMID:21777356
- YKR041W (uncharacterized protein): overexpression, classical genetics PMID:21777356
